Idiopathic Generalized Epilepsy
Caenorhabditis elegans, Alliance of Genome Resources disease annotations

This s a type of epilepsy where seizures originate from both sides of the brain simultaneously, with no identifiable structural abnormality. It is characterized by generalized seizures, including absence, myoclonic, and generalized tonic-clonic seizures. IGE is often considered genetic, with a predisposition to seizures due to genetic factors.

Identifier: DOID:9009315
Synonyms: EIG; genetic generalized epilepsy; primary generalized epilepsy
Parent terms: is a generalized epilepsy
Child terms with annotated genes: generalized epilepsy with febrile seizures plus (4); myoclonic-atonic epilepsy (6); idiopathic generalized epilepsy 20 (1)
Evidence codes: IEA electronic annotation

Associated genes (17):
- F53H8.3 (Major facilitator superfamily (MFS) profile domain-containing protein): implicated via orthology, IEA based on SLC2A1 (Hsa)
- ccb-2 (SH3 domain-containing protein): implicated via orthology, IEA based on CACNB4 (Hsa)
- R09B5.11 (Facilitated glucose transporter homolog): implicated via orthology, IEA based on SLC2A1 (Hsa)
- dyn-1 (Dynamin): implicated via orthology, IEA based on Dnm1 (Mmu)
- unc-2 (Voltage-dependent calcium channel type A subunit alpha-1): implicated via orthology, IEA based on CACNA1A (Hsa)
- fdgt-1 (Facilitated glucose transporter protein 1): implicated via orthology, IEA based on SLC2A1 (Hsa)
- F13B12.2 (Major facilitator superfamily (MFS) profile domain-containing protein): implicated via orthology, IEA based on SLC2A1 (Hsa)
- snap-1 (Alpha-soluble NSF attachment protein;C2H2-type domain-containing protein): implicated via orthology, IEA based on Napa (Rno)
- lgc-37 (Ligand-Gated ion Channel): implicated via orthology, IEA based on Gabra1 (Mmu)
- ccb-1 (Guanylate kinase/L-type calcium channel beta subunit domain-containing protein): implicated via orthology, IEA based on CACNB4 (Hsa)
- K08F9.1 (Major facilitator superfamily (MFS) profile domain-containing protein): implicated via orthology, IEA based on SLC2A1 (Hsa)
- nhr-23 (Nuclear hormone receptor family member nhr-23): implicated via orthology, IEA based on RORB (Hsa)
- lgc-36 (Ligand-Gated ion Channel): implicated via orthology, IEA based on Gabra1 (Mmu)
- kcc-2 (K+/Cl-Cotransporter): implicated via orthology, IEA based on SLC12A5 (Hsa)
- usp28 (USP domain-containing protein;putative ubiquitin carboxyl-terminal hydrolase K02C4.3): implicated via orthology, IEA based on USP25 (Hsa)
- slo-1 (BK channel;Calcium-activated potassium channel slo-1): implicated via orthology, IEA based on KCNMA1 (Hsa)
- C35A11.4 (Major facilitator superfamily (MFS) profile domain-containing protein): implicated via orthology, IEA based on SLC2A1 (Hsa)

Further genes annotated to more specific terms (10):
chd-1 glp-4 sax-3 slc-25A10 snf-11 tbc-7 unc-47 unc-49 unc-64 zfh-2
